Transcription factor: FOXD4L6 (forkhead box D4 like 6)
Species: Homo sapiens
Database: ChEA3 tissue library, adipose
Content: genes co-expressed with the factor in samples of this tissue

Co-expressed genes (300):
RP6-43L17.2, CTC-457E21.4, MAGEB6, OR4D7P, TAS2R7, MTND6P10, GPR101, RIT2, KCNB2, E2F4P1, RP11-419C19.3, OR7E66P, OR56A3, OR2Z1, LY6L, RP11-73B2.3, KRTAP10-12, RP11-1217F2.17, KLHL1, RP11-1109M24.15, RP11-185O21.1, RPL5P20, IGHV3OR16-7, OR4C48P, NMNAT1P3,
OR14I1, CTD-2571E19.3, PGAM1P12, RP5-859I17.3, OR2G3, PRAMEF8, OR52S1P, VN1R66P, CST4, OR51G1, PES1P1, TRPC5, CHAT, XAGE1B, OR6K3, NPM1P30, KRT18P56, OR4F1P, OR4D2, RP11-435I10.3, VN1R38P, AC140725.8, ZNF735, OR51A3P, RP11-747H12.3,
OR4P4, OR4H6P, RP11-640M9.4, RP11-247I13.6, ANTXRL, OR8D1, OR5AP1P, OTX2, OR11K2P, IGHV3-76, AC126365.1, DNAJA1P1, RP5-884C9.3, RPL31P33, OR6Y1, AC007390.4, MTND1P35, IGHV3-79, RP11-720N19.1, PRAMEF7, OR4K6P, PRSS55, RP11-498E11.2, KLF2P1, IL9RP4,
REXO1L12P, OR6U2P, OBP2A, RP11-633G11.1, SYT10, OR11G1P, AL672296.1, OR2T7, VWC2L, ALPG, MTCO3P29, CH17-38B12.4, OR10H2, PIGPP3, OR52B1P, OR7E156P, MTND5P7, VN1R33P, PSMD12P1, KIR2DP1, FTLP4, RP11-521C20.1, OR4K17, HTR3D, TUBAP1,
MTND1P16, RPL5P31, TPRX2, GHC-1077H7.2, THAP12P8, GAMTP2, OR5F2P, BX682235.1, OR4A50P, OR2AG2, AC007394.3, MTCO2P1, SPATA16, RP11-432M8.8, AC092578.1, RP11-483E23.3, RP11-541H12.1, MTND2P32, CSN3, KRASP1, CTD-3187F8.12, RP11-166N6.1, OR8U3, OR4F4, MTCYBP12,
HSPD1P3, ZNRF4, OR13F1, OR1A2, MRM3P1, RP11-33O4.2, POTEF, MRRFP1, VN1R64P, PRAMEF34P, CYP21A2, HLA-DPA2, RP11-344N17.15, RP11-219H23.2, LGALS13, OR3A4P, IGHV3-52, HNRNPA3P10, PPP3R2, FSCN3, HMGB1P38, RP11-698E18.1, XAGE1A, TMEM151B, MTND1P24,
SGO1P2, RP11-1081L13.5, RP11-294C11.11, OR4D8P, RP11-131O15.2, RP11-353J17.3, RP11-616K22.1, ZNF648, SAMD11, RP11-536C10.13, CH17-333M13.1, GAL3ST4, AC128677.3, OR6M2P, RP11-281B1.2, EI24P4, AC079776.6, ZNF101P1, OR7E99P, OR8B6P, LHFPL1, SLC6A6P1, AC015977.5, AC104306.1, AC004074.4,
PCDHGC4, OR2B11, TAAR5, NF1P4, RPL3P11, RP11-550F7.1, RP11-165H4.2, MED6P1, AC079248.1, CCNT2P1, OR51P1P, RP11-189G24.2, OR10K1, RP11-81H14.3, IGHV3OR16-6, PSMC1P13, KRTAP10-8, OR52E8, ZNF725P, KCNK18, MTCYBP22, RP11-352E6.2, OR2J3, PRAMEF27, GOLGA2P1,
AC016908.1, MTCO1P23, RP11-432I13.6, MRPL48P1, UBE2S, POTED, GLI2, PSMC1P9, RP11-561N12.2, OR10J6P, CTD-2613O8.1, DGAT2L6, PADI6, CFAP144, MTND4P19, OR4C3, MTCYBP5, NPAS1, OR7E103P, AC105342.1, QTRT1P1, AP000435.3, ANO7, MRGPRX1, PRRX2,
ODAD3, SCARF2, RP11-335F8.2, ARL2BPP7, AKAP14, IL17B, KRT125P, PRAMEF31P, APOOP5, IFNA10, CYP4F27P, SGCA, LARP7P3, RP11-14I2.2, AC004062.2, ACAN, RAD54L, VN2R3P, CES5AP1, KATNBL1P3, NPM1P12, LDHAP2, RP11-12D5.5, OR5I1, RP11-289E15.1,
NHP2P2, MTND4P12, GJA10, CDC27P3, CYLC1, ANKRD1, TCEAL4P1, ARHGAP11A, PAK4, RAB28P4, OR2T33, CEP55, PSMD10P3, RP11-296L22.7, OR10R3P, LMO7, ASB5, FLNC, AC013467.1, AF013593.1, RP11-360A9.3, XRCC6P2, RP11-666F17.2, OR5J2, PKMYT1,
KIF18B, ACTG1P22, RAD51, SLC7A5, CREB3L1, OR4N1P, RP11-572P18.2, IGHV3-16, DCX, KLK9, KISS1, RP11-313C15.2, MTND6P2, ZNF72BP, NUF2, RPL21P103, VENTXP2, RP11-552E4.3, PPME1, RNASE13, PIMREG, RPL12P45, CDK4P1, HNRNPA1P65, TNFRSF12A
